Organism: Caenorhabditis elegans
Source: Alliance of Genome Resources curated wild-type expression

Genes expressed here (4):
- H10E21.1 (Transposase): (Nematoda Life Stage, in situ reporter) PMID:11997343
- eff-1 (Protein kinase domain-containing protein): (Nematoda Life Stage, in situ reporter) PMID:11879640
- pal-1 (Homeobox protein pal-1): (Nematoda Life Stage, immunohistochemistry) PMID:11133155
- tlp-1 (Zinc finger protein tlp-1): (Nematoda Life Stage, in situ reporter) PMID:11880358

Structure: spike precursor left
Used during embryogenesis to make tail spike, then die
Identifier: WBbt:0004513
Parent terms: is a syncytium precursor; part of tail spike
